TC2N (Homo sapiens): relations recorded in curated interaction databases

TC2N interacts with BRD3 (BioGRID) [PMID 31753913]; CADPS (BioGRID) [PMID 33961781]; CD6 (BioGRID) [PMID 33961781]; DIRAS3 (BioGRID) [PMID 34079125]; EAF1 (IntAct/BioGRID) [PMID 28514442, 33961781]; ELAVL1 (BioGRID) [PMID 19322201]; ERRFI1 (BioGRID) [PMID 20351267]; FBXO7 (BioGRID) [PMID 27503909]; GPBP1L1 (IntAct/BioGRID) [PMID 28514442, 33961781]; KRAS (BioGRID) [PMID 34079125]; MADD (BioGRID) [PMID 33961781]; RAB11A (BioGRID) [PMID 34079125]; RAB3B (BioGRID) [PMID 34079125].